Organism: Homo sapiens
Source: Enrichr library BioPlex 2017
Set type: proteins that physically interact with the named protein or belong to its complex
Resource: http://bioplex.hms.harvard.edu/

Genes (10):
- CPNE2 (copine 2)
- GRAMD2B (GRAM domain containing 2B)
- HIF1AN (hypoxia inducible factor 1 subunit alpha inhibitor)
- KIF2B (kinesin family member 2B)
- MIS18A (MIS18 kinetochore protein A)
- RGS20 (regulator of G protein signaling 20)
- SNRNP27 (small nuclear ribonucleoprotein U4/U6.U5 subunit 27)
- TRIM44 (TRIM family member 44)
- TXLNA (taxilin alpha)
- TXLNB (taxilin beta)

Gene list: TXLNG
